# FRY

Organism: Homo sapiens
Source: miEAA, NPInter mature

microRNAs (6):
- hsa-miR-1915-3p
- hsa-miR-1253
- hsa-miR-491-3p
- hsa-miR-194-3p
- hsa-miR-3130-3p
- hsa-miR-3151-5p
